Transcription factor: ZBTB45 (zinc finger and BTB domain containing 45)
Species: Homo sapiens
Database: ChEA3 tissue library, cervix
Content: genes co-expressed with the factor in samples of this tissue

Co-expressed genes (300):
E2F4 LMNTD2 AMPD2 MC1R HSD11B2 JMJD8 OGFOD2 SPNS1 NAA60 NEURL4 SULT1A2 TGFBR3L CSPG4 PYY2 GPS2 GFER BAHD1 ARL6IP4 BET1L RP11-195F19.5 CCDC183 MBLAC1 GRAMD1A ZBTB46 RP11-274B21.3
BMP8A TEX14BP AP000347.4 THAP3 ZNF710 TMEM139 RIPOR1 CDK3 CTD-2575K13.6 MATN1 THTPA CFAP410 CA7 PPP1R9B VPS51 NUDT14 POLDIP2 SLC12A5 HOXA6 NRN1L RNF26 RP11-134G8.6 SLC7A4 SMPDL3B ALX3
DEXI PRPH ORAI3 SKOR1 CDIPTOSP RP11-10K17.3 SIX5 LMAN1L C20orf204 KDM8 RP11-141C7.5 KCNIP2 PELI3 NOL12 ANTXRL BEND3P3 OVCA2 RP11-551L14.8 SLC22A31 CSPG4P13 CCDC33 ST7 RAB3A CHRM1 CSPG4P10
OR8T1P LIAT1 RP11-55J15.2 SVIL2P CTC-459F4.6 TMEM102 AK1 C6orf47 ZNF593 TRIOBP ZP3RP ALDH3B1 YPEL3 LA16C-60H5.7 CDRT15P1 ZNF316 PAX9 RP11-894J14.5 SULT1A3 RP11-574K11.31 RP11-763B22.3 RP11-392E22.5 FAM86HP WDR24 KRT8P47
CATSPERZ ST6GALNAC6 STRIP1 KCNK4 HOXD3 TEKT4 ZSWIM9 CPLX3 FBXL22 RIOX1 NRG2 RP1-302G2.5 SIGLEC16 TEN1-CDK3 HCG27 CTB-75G16.1 RP3-465N24.5 CYP4F35P C14orf93 RP11-949J7.8 SELENON LBX2 RP4-777O23.3 XXBAC-BPG181B23.6 PINK1
RPS6KB2 ESRRAP2 GAPDHS TREH ARHGEF19 KRTAP5-2 CARHSP1 RP11-343C2.9 PDPR SPDYE12 C1QTNF3-AMACR EOLA1 RP11-96L14.8 RAB43 CDRT15 KCNE2 AP000304.12 RP11-322E11.6 RP11-77K12.5 SMIM2 MAZ TMEM61 RPTN CYP4F12 FAM86FP
GAL3ST2 RFX4 RP11-6B6.3 PPIEL STAB2 PDPK2P CD99P1 LA16C-306E5.2 FOXD3 AC027682.1 AGAP12P FAM86B2 GPR146 RP11-81A22.5 DRC11L VPS11 PCBP4 RP11-274B21.2 RP11-123K3.4 RPL13 EMC9 ABHD16A C16orf46 RP11-403P17.5 CRHBP
TEN1 PFN1P6 RP3-391O22.3 AP002884.2 C14orf180 VPS52 SMIM10L2B EDN3 SSPOP C1QTNF9B RP11-456N14.6 ANKFN1 IFITM4P BTNL10P ACKR5 ENPP7P8 MMRN2 RAB40AL AC093724.2 PLP1 THBS3 SLC25A18 CFAP99 RBAK-RBAKDN ADIRF
FAM86KP CD177 TUBA3D ZNF705EP RP11-96L14.7 ANKRD20A18P RP11-23J9.6 TSSK2 RP11-69H7.2 IGHEP2 SERGEF HLA-H RP13-726E6.2 KRT8P46 RP11-96C23.11 TBC1D26 RPL23AP51 GFOD3P SIGLEC22P RP11-193F5.4 SLC35F4 TMEM191A CALCB RPL13P6 ZSWIM8
NUPR2 HMCN2 RP13-33H18.1 RP11-309L24.4 ERICH6 MIPEPP3 LMLN KRT8P33 C1QTNF9 AC213203.1 SNX18P26 TTC36 CH17-385C13.2 RP11-343C2.7 TAS2R12P PFN1P3 RP11-686G8.1 SPDYE18 PHKG2 AC005779.2 GLUD1P3 IGHE FAM90A2P MED28P7 RP11-690I21.3
RP11-141C7.2 RP11-23J9.7 CLEC3B RP11-506K19.1 PFN1P4 RP11-100G15.12 ANKRD20A9P RP11-795F19.5 H2BP2 PLAC9 PPP1R2P6 HMGB3P20 AF011889.5 LRCOL1 MYO1H CYP4F24P MUC3A GUSBP9 ZNF57 SLC6A21P RP11-17M15.2 ADRB3 ENDOU LMO7DN KIF28P
RP11-508N22.9 CEACAM20 GLUD1P2 RP11-144C15.1 XXBAC-BPG32J3.20 AC144568.4 SIGLEC6 TCL1B KRT18P60 R3HDML RP11-384K6.6 RP11-231C14.6 RP11-574E24.3 AC130709.1 HLA-J ACTG1P3 KRTDAP AC131097.4 RP11-402G3.5 BP-2171C21.2 TSPEAR ACR KCNJ10 RP11-307N16.6 PTCHD3P1
